GO term: THO complex
Species: Bos taurus
Database: Gene Ontology annotations
Description: The THO complex is a nuclear complex that is required for transcription elongation through genes containing tandemly repeated DNA sequences. The THO complex is also part of the TREX (TRanscription EXport) complex that is involved in coupling transcription to export of mRNAs to the cytoplasm. In S. cerevisiae, it is composed of four subunits: Hpr1p, Tho2p, Thp1p, and Mft1p, while the human complex is composed of 7 subunits.
Identifier: GO:0000347
Parent terms: is a nuclear protein-containing complex
Child terms with annotated genes: THO complex part of transcription export complex (7)
Aspect: cellular component
Evidence codes: IEA electronic annotation

Genes annotated directly (3):
- THOC6 (THO complex subunit 6): part of, IEA
- THOC5 (THO complex subunit 5): part of, IEA
- THOC2 (THO complex subunit 2): part of, IEA

Further genes annotated to more specific terms (4):
- LOC101907835 (THO complex subunit 7 homolog)
- THOC1 (THO complex subunit 1)
- THOC3 (THO complex subunit 3)
- THOC7 (THO complex subunit 7)
